Compound: PD233697
Species: Homo sapiens
Database: Probes & Drugs

Targets (6):
- PTPN11 (protein tyrosine phosphatase non-receptor type 11): biochemical pActivity 4.8
- MEN1 (menin 1): biochemical pActivity 4.9
- KMT2A (lysine methyltransferase 2A): biochemical pActivity 4.9
- FFP: biochemical pActivity 4.3
- POLB (DNA polymerase beta): biochemical pActivity 4.05
- TGR: biochemical pActivity 4.4
